ZNF785
Homo sapiens, Enrichr library BioPlex 2017

Set type: proteins that physically interact with the named protein or belong to its complex
Resource: http://bioplex.hms.harvard.edu/

Genes (65):
AGGF1, ANKRD28, ANKRD52, APC, APPBP2, BCKDHB, BEND3, CASK, CBX5, CHRNA9, CYP24A1, DHX32, DOCK6, DOCK7, ERBIN, FBXO11, GMNN, GTF3C1, GTF3C2, GTF3C3, GTF3C4, KIF3A, KIF7, LOC100134230, LZTS2,
MICALL1, MTCL1, MTCL2, NUP160, NUP85, PDZRN3, PKN2, PKN3, PLCG1, PNMA2, PPP2CA, PPP2R1B, PPP2R2D, PPP2R3A, PPP2R5E, PPP4R2, PPP4R3A, PPP4R3B, PPP6R2, PSMG3, RBAK, RNF31, SELENOO, SHCBP1, SIRT1,
SMARCAD1, SPECC1L, SUFU, TRIM24, TRIM27, TRIM28, TRIM41, TRIO, TUBGCP6, USP34, ZBTB1, ZNF324, ZNF460, ZNF579, ZNF747
